HB40 binding targets (part 1 of 3)
Arabidopsis thaliana, Plant Cistrome DAP-seq (O'Malley et al. 2016)

Family: HB
Product: homeobox protein 40
GEO sample: GSM1925329
Assay: DAP-seq on PCR-amplified, unmethylated leaf genomic DNA
Peaks: 24877
Target rule: peak summit from 1,000 bp upstream to 200 bp downstream of the gene start

Genes with a peak near their start (8015):
2-Cys Prx B, 5PTASE11, 5PTase12, 5PTASE13, A/N-InvB, A/N-InvF, AAE12, AAE16, AAH, AAK6, AAO2, AAP2, AAP5, AAP6, AAP8, AAR3, AATP1, ABA2, ABC4, ABCA2, ABCA5, ABCA6, ABCB1, ABCB17, ABCB19,
ABCB23, ABCB4, ABCB6, ABCB7, ABCB9, ABCC10, ABCC4, ABCC5, ABCC9, ABCD1, ABCG11, ABCG13, ABCG17, ABCG20, ABCG21, ABCG25, ABCG29, ABCG35, ABCG39, ABCG43, ABCI11, ABCI12, ABF1, ABI1, ABI2,
ABIL3, ABIL4, ABP1, ABS2, ACA.l, ACA1, ACA3, ACA5, ACA6, ACA7, ACA9, ACAT2, ACD11, ACHT2, ACHT3, ACHT4, ACHT5, ACI1, ACL, ACL5, ACLA-1, ACO2, ACP4, ACR12, ACR3,
ACR4, ACR5, ACS, ACS11, ACS5, ACS7, ACT1, ACT12, ACT2, ACT3, ACT4, ACX4, ADA2B, ADAP, ADC2, ADF1, ADF11, ADF3, ADF4, ADF5, ADH1, ADR1-L3, ADT2, ADT4, ADT5,
AFB2, AFB4, AFH1, AFP1, AFP2, AGAL1, AGAL2, AGC1.5, AGC1.7, AGD13, AGD9, AGK2, AGL14, AGL19, AGL21, AGL23, AGL24, AGL26, AGL31, AGL38, AGL42, AGL46, AGL48, AGL49, AGL53,
AGL54, AGL56, AGL57, AGL62, AGL65, AGL78, AGL79, AGL80, AGL81, AGL91, AGL93, AGL95, AGL96, AGL99, AGO10, AGO3, AGO4, AGO5, AGO7, AGO9, AGP13, AGP14, AGP16, AGP18, AGP2,
AGP20, AGP24, AGP25, AGP3, AGP4, AGP40, AGP41, AGP5, AGP7, AGP9, AGT2, AHG11, AHL19, AHL20, AHP1, AIF1, AIG2L, AIM1, AIR12, AIR3, AIR9, AIRP1, AIRP2, AK3, AKR2B,
AL7, ALATS, ALB1, ALB3, ALB4, ALD1, ALDH10A8, ALDH11A3, ALDH2B7, ALDH3H1, ALDH3I1, ALE2, ALG10, ALMT12, ALPHA DOX2, ALS3, ALY1, AME3, AMI1, AMP1, AMR1, AMSH3, AMT1;2, AMT1;3, AMT1;4,
AMT2, AN3, ANAC026, ANAC087, ANK1, ANN6, ANNAT1, ANNAT2, ANNAT4, ANT, AO1, AOC3, AOP1, AOS, AOX1D, AP19, APC10, APC11, APE2, APK1A, APK2A, APL, APL2, APO3, APR1,
APRL6, APRR6, APRR8, APS1, APS4, APT1, APT2, APT3, APX1, ARAB-1, ARABIDILLO-1, ARABIDILLO-2, ARAC5, ARASP, ARC3, ARD3, AREB3, ARF19, ARF1A1C, ARF22, ARF6, ARF9, ARFA1B, ARFB1B, ARI14,
ARI15, ARI9, ARIA, ARL, ARL2, ARLA1C, ARLA1D, ARO2, ARO3, ARP2, ARP5, ARP7, ARPC1A, arpc2b, ARPN, ARR11, ARSK1, ARV1, ASD1, ASD2, ASE1, ASG1, ASG3, ASG5, ASG8,
ASHR2, ASL15, ASL9, ASN2, ASP1, ASP4, ASP5, AST56, ASY1, AT-HSFB2B, At17.1, AT1G01170, AT1G01240, AT1G01260, AT1G01300, AT1G01310, AT1G01490, AT1G01500, AT1G01540, AT1G01630, AT1G01830, AT1G01840, AT1G01880, AT1G01890, AT1G01990,
AT1G02060, AT1G02070, AT1G02074, AT1G02080, AT1G02110, AT1G02210, AT1G02290, AT1G02300, AT1G02305, AT1G02320, AT1G02350, AT1G02630, AT1G02660, AT1G02670, AT1G02770, AT1G02810, AT1G02890, AT1G02990, AT1G03010, AT1G03030, AT1G03070, AT1G03180, AT1G03220, AT1G03390, AT1G03400,
AT1G03520, AT1G03610, AT1G03620, AT1G03760, AT1G03820, AT1G03890, AT1G03920, AT1G03982, AT1G03990, AT1G04000, AT1G04040, AT1G04171, AT1G04200, AT1G04230, AT1G04280, AT1G04295, AT1G04330, AT1G04360, AT1G04390, AT1G04445, AT1G04490, AT1G04540, AT1G04560, AT1G04625, AT1G04660,
AT1G04670, AT1G04680, AT1G04720, AT1G04780, AT1G04790, AT1G04800, AT1G04810, AT1G04830, AT1G04890, AT1G04900, AT1G04985, AT1G05280, AT1G05290, AT1G05291, AT1G05310, AT1G05320, AT1G05380, AT1G05450, AT1G05520, AT1G05575, AT1G05650, AT1G05660, AT1G05710, AT1G05835, AT1G05870,
AT1G05950, AT1G06000, AT1G06010, AT1G06050, AT1G06060, AT1G06090, AT1G06120, AT1G06135, AT1G06137, AT1G06148, AT1G06265, AT1G06270, AT1G06330, AT1G06440, AT1G06450, AT1G06470, AT1G06480, AT1G06540, AT1G06580, AT1G06990, AT1G07175, AT1G07210, AT1G07440, AT1G07450, AT1G07460,
AT1G07470, AT1G07480, AT1G07485, AT1G07580, AT1G07650, AT1G07700, AT1G07705, AT1G07750, AT1G07795, AT1G07820, AT1G07830, AT1G07840, AT1G07885, AT1G07940, AT1G07970, AT1G08032, AT1G08035, AT1G08120, AT1G08165, AT1G08170, AT1G08270, AT1G08280, AT1G08315, AT1G08340, AT1G08580,
AT1G08590, AT1G08592, AT1G08610, AT1G08670, AT1G08760, AT1G08890, AT1G08900, AT1G08940, AT1G09040, AT1G09160, AT1G09245, AT1G09310, AT1G09390, AT1G09440, AT1G09500, AT1G09645, AT1G09660, AT1G09710, AT1G09740, AT1G09794, AT1G09820, AT1G09935, AT1G10000, AT1G10090, AT1G10110,
AT1G10120, AT1G10140, AT1G10190, AT1G10350, AT1G10380, AT1G10490, AT1G10586, AT1G10588, AT1G10640, AT1G10740, AT1G10747, AT1G10770, AT1G10820, AT1G10865, AT1G10880, AT1G10890, AT1G10900, AT1G10980, AT1G10990, AT1G11070, AT1G11185, AT1G11200, AT1G11210, AT1G11340, AT1G11360,
AT1G11370, AT1G11380, AT1G11410, AT1G11440, AT1G11510, AT1G11550, AT1G11560, AT1G11620, AT1G11690, AT1G11765, AT1G11920, AT1G11990, AT1G12010, AT1G12015, AT1G12020, AT1G12100, AT1G12310, AT1G12320, AT1G12330, AT1G12390, AT1G12411, AT1G12423, AT1G12490, AT1G12500, AT1G12530,
AT1G12938, AT1G12990, AT1G13050, AT1G13240, AT1G13340, AT1G13390, AT1G13410, AT1G13448, AT1G13607, AT1G13609, AT1G13610, AT1G13630, AT1G13635, AT1G13670, AT1G13680, AT1G13850, AT1G13930, AT1G13940, AT1G14040, AT1G14170, AT1G14180, AT1G14185, AT1G14190, AT1G14210, AT1G14225,
AT1G14230, AT1G14240, AT1G14260, AT1G14300, AT1G14330, AT1G14450, AT1G14460, AT1G14470, AT1G14480, AT1G14550, AT1G14560, AT1G14580, AT1G14630, AT1G14670, AT1G14686, AT1G14710, AT1G14770, AT1G14910, AT1G14930, AT1G14940, AT1G14960, AT1G14990, AT1G15002, AT1G15010, AT1G15030,
AT1G15060, AT1G15090, AT1G15120, AT1G15350, AT1G15400, AT1G15410, AT1G15470, AT1G15530, AT1G15540, AT1G15590, AT1G15610, AT1G15620, AT1G15630, AT1G15640, AT1G15650, AT1G15680, AT1G15757, AT1G15760, AT1G15772, AT1G15850, AT1G15860, AT1G15870, AT1G15930, AT1G15940, AT1G16000,
AT1G16020, AT1G16430, AT1G16450, AT1G16480, AT1G16489, AT1G16560, AT1G16670, AT1G16800, AT1G16810, AT1G16840, AT1G16850, AT1G16858, AT1G16860, AT1G16950, AT1G17010, AT1G17030, AT1G17080, AT1G17147, AT1G17200, AT1G17345, AT1G17350, AT1G17400, AT1G17744, AT1G17780, AT1G18290,
AT1G18340, AT1G18390, AT1G18460, AT1G18735, AT1G18740, AT1G18850, AT1G18871, AT1G18900, AT1G19086, AT1G19110, AT1G19190, AT1G19200, AT1G19230, AT1G19330, AT1G19340, AT1G19373, AT1G19376, AT1G19450, AT1G19460, AT1G19490, AT1G19530, AT1G19600, AT1G19620, AT1G19710, AT1G19830,
AT1G19900, AT1G19960, AT1G19968, AT1G20135, AT1G20240, AT1G20250, AT1G20270, AT1G20280, AT1G20300, AT1G20310, AT1G20320, AT1G20370, AT1G20410, AT1G20480, AT1G20520, AT1G20580, AT1G20735, AT1G20740, AT1G20795, AT1G20823, AT1G20920, AT1G20940, AT1G20950, AT1G20967, AT1G20970,
AT1G21000, AT1G21060, AT1G21070, AT1G21090, AT1G21245, AT1G21395, AT1G21528, AT1G21630, AT1G21660, AT1G21670, AT1G21680, AT1G21730, AT1G21770, AT1G21780, AT1G21810, AT1G21975, AT1G22010, AT1G22065, AT1G22067, AT1G22100, AT1G22160, AT1G22190, AT1G22200, AT1G22230, AT1G22250,
AT1G22470, AT1G22480, AT1G22570, AT1G22610, AT1G22670, AT1G22790, AT1G22890, AT1G22930, AT1G23000, AT1G23030, AT1G23037, AT1G23040, AT1G23050, AT1G23052, AT1G23074, AT1G23120, AT1G23149, AT1G23150, AT1G23170, AT1G23200, AT1G23201, AT1G23205, AT1G23220, AT1G23300, AT1G23390,
AT1G23460, AT1G23500, AT1G23520, AT1G23530, AT1G23570, AT1G23580, AT1G23590, AT1G23700, AT1G23710, AT1G23720, AT1G23770, AT1G23910, AT1G23970, AT1G24010, AT1G24030, AT1G24060, AT1G24062, AT1G24068, AT1G24110, AT1G24130, AT1G24220, AT1G24250, AT1G24270, AT1G24310, AT1G24388,
AT1G24405, AT1G24420, AT1G24440, AT1G24485, AT1G24530, AT1G24577, AT1G24620, AT1G24650, AT1G24735, AT1G25230, AT1G25390, AT1G25480, AT1G26190, AT1G26208, AT1G26290, AT1G26300, AT1G26370, AT1G26400, AT1G26510, AT1G26530, AT1G26558, AT1G26620, AT1G26680, AT1G26690, AT1G26710,
AT1G26720, AT1G26730, AT1G26762, AT1G26773, AT1G26790, AT1G26795, AT1G26796, AT1G26797, AT1G26799, AT1G26800, AT1G26880, AT1G26890, AT1G26920, AT1G27008, AT1G27020, AT1G27030, AT1G27040, AT1G27050, AT1G27070, AT1G27100, AT1G27110, AT1G27200, AT1G27210, AT1G27250, AT1G27470,
AT1G27540, AT1G27670, AT1G27690, AT1G27850, AT1G27921, AT1G28020, AT1G28030, AT1G28150, AT1G28180, AT1G28190, AT1G28240, AT1G28280, AT1G28304, AT1G28307, AT1G28390, AT1G28395, AT1G28500, AT1G28570, AT1G28580, AT1G28610, AT1G28630, AT1G28660, AT1G28695, AT1G28710, AT1G28740,
AT1G28750, AT1G28770, AT1G28780, AT1G28790, AT1G28815, AT1G29000, AT1G29010, AT1G29020, AT1G29025, AT1G29090, AT1G29120, AT1G29179, AT1G29195, AT1G29240, AT1G29430, AT1G29550, AT1G29620, AT1G29640, AT1G29660, AT1G29670, AT1G29740, AT1G29770, AT1G29780, AT1G29785, AT1G29790,
AT1G29840, AT1G29960, AT1G30020, AT1G30090, AT1G30130, AT1G30160, AT1G30200, AT1G30240, AT1G30280, AT1G30320, AT1G30350, AT1G30600, AT1G30660, AT1G30690, AT1G30710, AT1G30740, AT1G30755, AT1G30760, AT1G30800, AT1G30820, AT1G30830, AT1G30845, AT1G30860, AT1G30870, AT1G30974,
AT1G30990, AT1G31040, AT1G31050, AT1G31163, AT1G31310, AT1G31370, AT1G31440, AT1G31530, AT1G31660, AT1G31710, AT1G31720, AT1G31730, AT1G31750, AT1G31780, AT1G31875, AT1G31940, AT1G32090, AT1G32190, AT1G32225, AT1G32290, AT1G32385, AT1G32520, AT1G32570, AT1G32583, AT1G32600,
AT1G32690, AT1G32700, AT1G32760, AT1G32763, AT1G32910, AT1G32930, AT1G32970, AT1G32975, AT1G33055, AT1G33090, AT1G33110, AT1G33250, AT1G33420, AT1G33470, AT1G33600, AT1G33680, AT1G33760, AT1G33770, AT1G33811, AT1G33850, AT1G33870, AT1G33880, AT1G33890, AT1G33970, AT1G34110,
AT1G34200, AT1G34220, AT1G34320, AT1G34340, AT1G34380, AT1G34392, AT1G34440, AT1G34500, AT1G35170, AT1G35190, AT1G35250, AT1G35255, AT1G35330, AT1G35400, AT1G35461, AT1G35490, AT1G35510, AT1G35610, AT1G35617, AT1G35660, AT1G35780, AT1G35880, AT1G36150, AT1G36310, AT1G36390,
AT1G36510, AT1G36622, AT1G36920, AT1G36925, AT1G36940, AT1G36970, AT1G36980, AT1G37000, AT1G37162, AT1G42440, AT1G42525, AT1G42710, AT1G42980, AT1G43000, AT1G43005, AT1G43020, AT1G43040, AT1G43260, AT1G43330, AT1G43580, AT1G43610, AT1G43667, AT1G43720, AT1G43765, AT1G43770,
AT1G43980, AT1G44010, AT1G44020, AT1G44030, AT1G44050, AT1G44085, AT1G44130, AT1G44160, AT1G44180, AT1G44191, AT1G44542, AT1G44608, AT1G44920, AT1G45015, AT1G45163, AT1G45230, AT1G45238, AT1G45240, AT1G45243, AT1G45545, AT1G47278, AT1G47300, AT1G47317, AT1G47340, AT1G47380,
AT1G47389, AT1G47410, AT1G47480, AT1G47530, AT1G47610, AT1G47765, AT1G47770, AT1G47885, AT1G47900, AT1G47940, AT1G47946, AT1G47970, AT1G48090, AT1G48230, AT1G48280, AT1G48325, AT1G48530, AT1G48540, AT1G48590, AT1G48660, AT1G48670, AT1G48690, AT1G48698, AT1G48730, AT1G48800,
AT1G48953, AT1G48960, AT1G48990, AT1G49000, AT1G49020, AT1G49030, AT1G49032, AT1G49210, AT1G49350, AT1G49460, AT1G49500, AT1G49520, AT1G49580, AT1G49730, AT1G49740, AT1G49800, AT1G49840, AT1G49850, AT1G49900, AT1G49952, AT1G49960, AT1G50060, AT1G50100, AT1G50120, AT1G50590,
AT1G50603, AT1G50620, AT1G50630, AT1G50650, AT1G50660, AT1G50740, AT1G50750, AT1G50790, AT1G50830, AT1G50870, AT1G50880, AT1G50930, AT1G51000, AT1G51030, AT1G51035, AT1G51090, AT1G51130, AT1G51210, AT1G51290, AT1G51300, AT1G51340, AT1G51350, AT1G51402, AT1G51440, AT1G51540,
AT1G51645, AT1G51805, AT1G51820, AT1G51823, AT1G51830, AT1G51850, AT1G51970, AT1G52000, AT1G52050, AT1G52120, AT1G52140, AT1G52190, AT1G52200, AT1G52320, AT1G52325, AT1G52330, AT1G52420, AT1G52440, AT1G52450, AT1G52460, AT1G52470, AT1G52565, AT1G52615, AT1G52618, AT1G52670,
AT1G52750, AT1G52810, AT1G52820, AT1G52855, AT1G52860, AT1G52870, AT1G52905, AT1G52950, AT1G52990, AT1G53040, AT1G53070, AT1G53080, AT1G53100, AT1G53110, AT1G53120, AT1G53163, AT1G53180, AT1G53190, AT1G53210, AT1G53400, AT1G53420, AT1G53460, AT1G53541, AT1G53542, AT1G53543,
AT1G53560, AT1G53600, AT1G53620, AT1G53640, AT1G53690, AT1G53930, AT1G54020, AT1G54110, AT1G54120, AT1G54420, AT1G54440, AT1G54445, AT1G54460, AT1G54500, AT1G54520, AT1G54575, AT1G54640, AT1G54680, AT1G54700, AT1G54720, AT1G54775, AT1G54790, AT1G54880, AT1G54930, AT1G54950,
AT1G55030, AT1G55045, AT1G55050, AT1G55205, AT1G55220, AT1G55230, AT1G55240, AT1G55260, AT1G55265, AT1G55270, AT1G55360, AT1G55380, AT1G55450, AT1G55460, AT1G55550, AT1G55590, AT1G55615, AT1G55750, AT1G55805, AT1G55830, AT1G55840, AT1G55890, AT1G56020, AT1G56050, AT1G56090,
AT1G56145, AT1G56220, AT1G56230, AT1G56233, AT1G56242, AT1G56270, AT1G56380, AT1G56415, AT1G56500, AT1G56610, AT1G56630, AT1G56700, AT1G57540, AT1G57565, AT1G57580, AT1G57590, AT1G57600, AT1G57630, AT1G57670, AT1G57770, AT1G57775, AT1G57777, AT1G57780, AT1G57790, AT1G57906,
AT1G58050, AT1G58055, AT1G58090, AT1G58110, AT1G58150, AT1G58230, AT1G58265, AT1G58310, AT1G58390, AT1G59722, AT1G59725, AT1G59740, AT1G59833, AT1G59835, AT1G59865, AT1G59880, AT1G59885, AT1G59950, AT1G59960, AT1G59970, AT1G60060, AT1G60110, AT1G60130, AT1G60160, AT1G60200,
AT1G60320, AT1G60420, AT1G60460, AT1G60525, AT1G60545, AT1G60590, AT1G60680, AT1G60690, AT1G60730, AT1G60740, AT1G60760, AT1G60783, AT1G60900, AT1G61050, AT1G61065, AT1G61080, AT1G61095, AT1G61150, AT1G61170, AT1G61180, AT1G61200, AT1G61230, AT1G61260, AT1G61353, AT1G61420,
AT1G61640, AT1G61660, AT1G61667, AT1G61670, AT1G61690, AT1G61700, AT1G61710, AT1G61750, AT1G61770, AT1G61795, AT1G61850, AT1G61900, AT1G61910, AT1G61960, AT1G61970, AT1G62010, AT1G62050, AT1G62150, AT1G62160, AT1G62210, AT1G62240, AT1G62250, AT1G62290, AT1G62330, AT1G62370,
AT1G62420, AT1G62421, AT1G62422, AT1G62530, AT1G62690, AT1G62760, AT1G62820, AT1G62840, AT1G62863, AT1G62870, AT1G62886, AT1G62950, AT1G62978, AT1G62981, AT1G63010, AT1G63060, AT1G63105, AT1G63130, AT1G63140, AT1G63290, AT1G63340, AT1G63410, AT1G63480, AT1G63535, AT1G63540,
AT1G63590, AT1G63600, AT1G63640, AT1G63720, AT1G63740, AT1G63750, AT1G63790, AT1G63840, AT1G63850, AT1G63870, AT1G63960, AT1G64107, AT1G64150, AT1G64210, AT1G64235, AT1G64290, AT1G64340, AT1G64355, AT1G64360, AT1G64370, AT1G64380, AT1G64385, AT1G64405, AT1G64470, AT1G64490,
AT1G64530, AT1G64590, AT1G64600, AT1G64618, AT1G64710, AT1G64800, AT1G64820, AT1G64830, AT1G64840, AT1G64910, AT1G64920, AT1G65000, AT1G65030, AT1G65070, AT1G65090, AT1G65180, AT1G65240, AT1G65250, AT1G65481, AT1G65483, AT1G65484, AT1G65560, AT1G65780, AT1G65845, AT1G65850,
AT1G65870, AT1G65900, AT1G65907, AT1G66045, AT1G66110, AT1G66245, AT1G66440, AT1G66460, AT1G66480, AT1G66540, AT1G66620, AT1G66720, AT1G66760, AT1G66790, AT1G66830, AT1G66852, AT1G66860, AT1G66880, AT1G66920, AT1G67150, AT1G67210, AT1G67250, AT1G67270, AT1G67280, AT1G67328,
AT1G67360, AT1G67390, AT1G67430, AT1G67455, AT1G67480, AT1G67570, AT1G67580, AT1G67590, AT1G67650, AT1G67660, AT1G67720, AT1G67780, AT1G67785, AT1G67790, AT1G67792, AT1G67800, AT1G67820, AT1G67860, AT1G67875, AT1G67910, AT1G68030, AT1G68040, AT1G68160, AT1G68180, AT1G68185,
AT1G68200, AT1G68230, AT1G68260, AT1G68390, AT1G68410, AT1G68420, AT1G68440, AT1G68500, AT1G68568, AT1G68570, AT1G68600, AT1G68630, AT1G68810, AT1G68820, AT1G68862, AT1G68907, AT1G68920, AT1G68935, AT1G69030, AT1G69080, AT1G69090, AT1G69100, AT1G69150, AT1G69450, AT1G69485,
AT1G69520, AT1G69523, AT1G69526, AT1G69550, AT1G69570, AT1G69580, AT1G69650, AT1G69710, AT1G69790, AT1G69800, AT1G69825, AT1G69860, AT1G69900, AT1G69910, AT1G70000, AT1G70040, AT1G70110, AT1G70120, AT1G70160, AT1G70190, AT1G70200, AT1G70220, AT1G70250, AT1G70270, AT1G70380,
AT1G70390, AT1G70550, AT1G70581, AT1G70620, AT1G70640, AT1G70720, AT1G70740, AT1G70750, AT1G70770, AT1G70790, AT1G70880, AT1G70900, AT1G70960, AT1G70990, AT1G71020, AT1G71140, AT1G71200, AT1G71235, AT1G71320, AT1G71350, AT1G71360, AT1G71450, AT1G71691, AT1G71710, AT1G71866,
AT1G71970, AT1G71980, AT1G72010, AT1G72070, AT1G72080, AT1G72090, AT1G72200, AT1G72210, AT1G72240, AT1G72250, AT1G72350, AT1G72420, AT1G72430, AT1G72480, AT1G72500, AT1G72510, AT1G72600, AT1G72640, AT1G72690, AT1G72880, AT1G73066, AT1G73110, AT1G73200, AT1G73240, AT1G73325,
AT1G73340, AT1G73380, AT1G73400, AT1G73480, AT1G73510, AT1G73530, AT1G73560, AT1G73570, AT1G73580, AT1G73620, AT1G73630, AT1G73660, AT1G73740, AT1G73860, AT1G74070, AT1G74320, AT1G74450, AT1G74510, AT1G74790, AT1G74830, AT1G74860, AT1G74910, AT1G74940, AT1G74990, AT1G75000,
AT1G75060, AT1G75070, AT1G75090, AT1G75170, AT1G75180, AT1G75190, AT1G75230, AT1G75260, AT1G75295, AT1G75360, AT1G75388, AT1G75420, AT1G75530, AT1G75590, AT1G75620, AT1G75730, AT1G75740, AT1G75760, AT1G75800, AT1G75810, AT1G75870, AT1G75880, AT1G75960, AT1G76010, AT1G76050,
AT1G76065, AT1G76070, AT1G76110, AT1G76140, AT1G76170, AT1G76190, AT1G76200, AT1G76210, AT1G76240, AT1G76280, AT1G76350, AT1G76380, AT1G76460, AT1G76480, AT1G76510, AT1G76550, AT1G76590, AT1G76620, AT1G76630, AT1G76640, AT1G76670, AT1G76705, AT1G76720, AT1G76728, AT1G76810,
AT1G76820, AT1G76980, AT1G77100, AT1G77145, AT1G77280, AT1G77290, AT1G77330, AT1G77460, AT1G77500, AT1G77520, AT1G77525, AT1G77530, AT1G77580, AT1G77600, AT1G77640, AT1G77650, AT1G77670, AT1G77680, AT1G77682, AT1G77700, AT1G77780, AT1G77790, AT1G77800, AT1G77815, AT1G77830,
AT1G77840, AT1G77855, AT1G77880, AT1G77910, AT1G77960, AT1G78030, AT1G78040, AT1G78070, AT1G78140, AT1G78150, AT1G78230, AT1G78250, AT1G78260, AT1G78265, AT1G78310, AT1G78400, AT1G78410, AT1G78460, AT1G78480, AT1G78560, AT1G78720, AT1G78790, AT1G78800, AT1G78810, AT1G78830,
AT1G78860, AT1G78880, AT1G78882, AT1G78890, AT1G79010, AT1G79150, AT1G79160, AT1G79170, AT1G79260, AT1G79300, AT1G79390, AT1G79420, AT1G79470, AT1G79510, AT1G79520, AT1G79529, AT1G79710, AT1G79870, AT1G80040, AT1G80120, AT1G80130, AT1G80133, AT1G80170, AT1G80180, AT1G80200,
AT1G80220, AT1G80450, AT1G80470, AT1G80500, AT1G80550, AT1G80555, AT1G80580, AT1G80690, AT1G80700, AT1G80910, AT1G80970, AT2G01023, AT2G01080, AT2G01260, AT2G01310, AT2G01330, AT2G01480, AT2G01510, AT2G01540, AT2G01560, AT2G01600, AT2G01610, AT2G01630, AT2G01640, AT2G01680,
AT2G01690, AT2G01710, AT2G01800, AT2G01818, AT2G01820, AT2G01870, AT2G01900, AT2G02060, AT2G02170, AT2G02490, AT2G02498, AT2G02520, AT2G02600, AT2G02610, AT2G02630, AT2G02640, AT2G02700, AT2G02720, AT2G02730, AT2G02835, AT2G02840, AT2G02960, AT2G03010, AT2G03130, AT2G03240,
AT2G03260, AT2G03270, AT2G03310, AT2G03330, AT2G03350, AT2G03370, AT2G03380, AT2G03470, AT2G03505, AT2G03510, AT2G03550, AT2G03570, AT2G03610, AT2G03640, AT2G03667, AT2G03690, AT2G03700, AT2G03780, AT2G03913, AT2G03980, AT2G04031, AT2G04037, AT2G04045, AT2G04060, AT2G04063,
AT2G04080, AT2G04090, AT2G04115, AT2G04170, AT2G04190, AT2G04280, AT2G04360, AT2G04480, AT2G04675, AT2G04680, AT2G04800, AT2G04810, AT2G04900, AT2G04920, AT2G05220, AT2G05250, AT2G05310, AT2G05410, AT2G05500, AT2G05510, AT2G05518, AT2G05632, AT2G05635, AT2G05642, AT2G05786,
AT2G05790, AT2G05812, AT2G05830, AT2G05914, AT2G05970, AT2G06040, AT2G07020, AT2G07215, AT2G07240, AT2G07290, AT2G07310, AT2G08986, AT2G10020, AT2G10440, AT2G10450, AT2G10602, AT2G10921, AT2G10930, AT2G11522, AT2G11851, AT2G11910, AT2G12290, AT2G12475, AT2G12646, AT2G12935,
AT2G13150, AT2G13430, AT2G14060, AT2G14285, AT2G14510, AT2G14520, AT2G14690, AT2G14700, AT2G14710, AT2G14760, AT2G14830, AT2G14846, AT2G14870, AT2G15020, AT2G15025, AT2G15029, AT2G15260, AT2G15320, AT2G15340, AT2G15555, AT2G15580, AT2G15590, AT2G15610, AT2G15695, AT2G15760,
AT2G15770, AT2G15950, AT2G16005, AT2G16015, AT2G16210, AT2G16250, AT2G16290, AT2G16380, AT2G16385, AT2G16405, AT2G16450, AT2G16460, AT2G16505, AT2G16530, AT2G16535, AT2G16580, AT2G16630, AT2G16660, AT2G16980, AT2G17050, AT2G17150, AT2G17160, AT2G17295, AT2G17300, AT2G17410,
AT2G17500, AT2G17600, AT2G17680, AT2G17740, AT2G17830, AT2G17845, AT2G17880, AT2G18010, AT2G18200, AT2G18330, AT2G18360, AT2G18370, AT2G18480, AT2G18490, AT2G18530, AT2G18540, AT2G18560, AT2G18590, AT2G18600, AT2G18630, AT2G18680, AT2G18750, AT2G18780, AT2G18917, AT2G18970,
AT2G18980, AT2G19000, AT2G19010, AT2G19050, AT2G19120, AT2G19130, AT2G19146, AT2G19160, AT2G19360, AT2G19390, AT2G19400, AT2G19410, AT2G19420, AT2G19650, AT2G19780, AT2G19790, AT2G20030, AT2G20050, AT2G20070, AT2G20080, AT2G20100, AT2G20170, AT2G20280, AT2G20330, AT2G20380,
AT2G20420, AT2G20453, AT2G20463, AT2G20465, AT2G20470, AT2G20613, AT2G20616, AT2G20618, AT2G20780, AT2G20940, AT2G20950, AT2G21045, AT2G21110, AT2G21188, AT2G21220, AT2G21340, AT2G21420, AT2G21465, AT2G21500, AT2G21550, AT2G21580, AT2G21640, AT2G21725, AT2G21820, AT2G21830,
AT2G21840, AT2G21860, AT2G22060, AT2G22070, AT2G22080, AT2G22122, AT2G22145, AT2G22160, AT2G22220, AT2G22370, AT2G22420, AT2G22440, AT2G22460, AT2G22520, AT2G22530, AT2G22620, AT2G22760, AT2G22790, AT2G22795, AT2G22805, AT2G22880, AT2G22890, AT2G22905, AT2G22930, AT2G23020,
AT2G23060, AT2G23100, AT2G23110, AT2G23118, AT2G23120, AT2G23142, AT2G23148, AT2G23210, AT2G23230, AT2G23360, AT2G23450, AT2G23540, AT2G23690, AT2G23755, AT2G23834, AT2G23900, AT2G23920, AT2G23985, AT2G24030, AT2G24040, AT2G24060, AT2G24130, AT2G24170, AT2G24230, AT2G24240,
AT2G24360, AT2G24530, AT2G24550, AT2G24700, AT2G24755, AT2G24800, AT2G24810, AT2G24860, AT2G24880, AT2G24960, AT2G25150, AT2G25185, AT2G25210, AT2G25220, AT2G25270, AT2G25300, AT2G25310, AT2G25312, AT2G25330, AT2G25370, AT2G25409, AT2G25420, AT2G25482, AT2G25530, AT2G25605,
AT2G25640, AT2G25690, AT2G25697, AT2G25730, AT2G25780, AT2G25790, AT2G25800, AT2G25890, AT2G25980, AT2G25990, AT2G26120, AT2G26160, AT2G26230, AT2G26340, AT2G26380, AT2G26470, AT2G26490, AT2G26520, AT2G26600, AT2G26695, AT2G26720, AT2G26882, AT2G26970, AT2G27060, AT2G27270,
AT2G27320, AT2G27360, AT2G27389, AT2G27390, AT2G27420, AT2G27460, AT2G27535, AT2G27590, AT2G27650, AT2G27660, AT2G27700, AT2G27710, AT2G27770, AT2G27830, AT2G27900, AT2G27940, AT2G28010, AT2G28040, AT2G28080, AT2G28220, AT2G28310, AT2G28315, AT2G28360, AT2G28370, AT2G28410,
AT2G28507, AT2G28540, AT2G28671, AT2G28680, AT2G28690, AT2G28710, AT2G28725, AT2G28730, AT2G28780, AT2G28810, AT2G28870, AT2G28940, AT2G28960, AT2G28970, AT2G28990, AT2G29150, AT2G29250, AT2G29310, AT2G29340, AT2G29370, AT2G29452, AT2G29620, AT2G29654, AT2G29660, AT2G29780,
AT2G29790, AT2G29810, AT2G29840, AT2G29850, AT2G29880, AT2G30032, AT2G30230, AT2G30270, AT2G30350, AT2G30362, AT2G30380, AT2G30430, AT2G30460, AT2G30480, AT2G30550, AT2G30615, AT2G30620, AT2G30700, AT2G30710, AT2G30720, AT2G30730, AT2G30810, AT2G30820, AT2G30930, AT2G30940,
AT2G30960, AT2G30985, AT2G31018, AT2G31090, AT2G31100, AT2G31215, AT2G31218, AT2G31220, AT2G31271, AT2G31370, AT2G31432, AT2G31540, AT2G31560, AT2G31610, AT2G31690, AT2G31710, AT2G31740, AT2G31800, AT2G31810, AT2G31990, AT2G32030, AT2G32140, AT2G32240, AT2G32280, AT2G32340,
AT2G32430, AT2G32450, AT2G32470, AT2G32520, AT2G32550, AT2G32580, AT2G32600, AT2G32730, AT2G32760, AT2G32795, AT2G32870, AT2G32905, AT2G32970, AT2G33170, AT2G33180, AT2G33200, AT2G33255, AT2G33260, AT2G33320, AT2G33360, AT2G33390, AT2G33490, AT2G33550, AT2G33710, AT2G33760,
AT2G33780, AT2G33793, AT2G33830, AT2G33845, AT2G33847, AT2G33970, AT2G34000, AT2G34050, AT2G34060, AT2G34080, AT2G34110, AT2G34185, AT2G34200, AT2G34315, AT2G34320, AT2G34340, AT2G34350, AT2G34480, AT2G34580, AT2G34585, AT2G34610, AT2G34730, AT2G34820, AT2G35040, AT2G35050,
AT2G35070, AT2G35130, AT2G35170, AT2G35208, AT2G35220, AT2G35250, AT2G35260, AT2G35280, AT2G35290, AT2G35310, AT2G35345, AT2G35380, AT2G35640, AT2G35760, AT2G35765, AT2G35820, AT2G35859, AT2G35880, AT2G35910, AT2G35970, AT2G36026, AT2G36030, AT2G36053, AT2G36090, AT2G36110,
AT2G36170, AT2G36210, AT2G36255, AT2G36260, AT2G36320, AT2G36325, AT2G36330, AT2G36340, AT2G36370, AT2G36430, AT2G36440, AT2G36480, AT2G36500, AT2G36630, AT2G36632, AT2G36670, AT2G36700, AT2G36730, AT2G36780, AT2G36792, AT2G36810, AT2G36815, AT2G36860, AT2G36885, AT2G36916,
AT2G36930, AT2G36940, AT2G36980, AT2G37100, AT2G37120, AT2G37130, AT2G37140, AT2G37370, AT2G37400, AT2G37435, AT2G37440, AT2G37478, AT2G37480, AT2G37610, AT2G37730, AT2G37800, AT2G37810, AT2G37840, AT2G37910, AT2G38000, AT2G38010, AT2G38070, AT2G38180, AT2G38330, AT2G38380,
AT2G38480, AT2G38500, AT2G38544, AT2G38550, AT2G38600, AT2G38646, AT2G38790, AT2G38800, AT2G38905, AT2G38950, AT2G38970, AT2G39000, AT2G39040, AT2G39170, AT2G39210, AT2G39300, AT2G39320, AT2G39390, AT2G39400, AT2G39445, AT2G39520, AT2G39530, AT2G39540, AT2G39580, AT2G39590,
AT2G39600, AT2G39640, AT2G39750, AT2G39782, AT2G39855, AT2G39865, AT2G39870, AT2G39975, AT2G39980, AT2G40004, AT2G40050, AT2G40070, AT2G40081, AT2G40110, AT2G40250, AT2G40280, AT2G40310, AT2G40360, AT2G40390, AT2G40430, AT2G40435, AT2G40480, AT2G40530, AT2G40560, AT2G40570,
AT2G40600, AT2G40720, AT2G40800, AT2G40820, AT2G40910, AT2G40980, AT2G40995, AT2G41000, AT2G41050, AT2G41060, AT2G41120, AT2G41130, AT2G41160, AT2G41178, AT2G41190, AT2G41200, AT2G41231, AT2G41312, AT2G41342, AT2G41380, AT2G41445, AT2G41475, AT2G41550, AT2G41640, AT2G41670,
AT2G41710, AT2G41810, AT2G41840, AT2G41890, AT2G41960, AT2G41970, AT2G42030, AT2G42040, AT2G42060, AT2G42100, AT2G42110, AT2G42140, AT2G42150, AT2G42240, AT2G42330, AT2G42388, AT2G42425, AT2G42480, AT2G42485, AT2G42490, AT2G42660, AT2G42885, AT2G42910, AT2G42955, AT2G42970,
AT2G42975, AT2G42990, AT2G43018, AT2G43255, AT2G43260, AT2G43261, AT2G43320, AT2G43340, AT2G43440, AT2G43445, AT2G43470, AT2G43480, AT2G43490, AT2G43500, AT2G43560, AT2G43580, AT2G43600, AT2G43660, AT2G43670, AT2G43730, AT2G43740, AT2G43800, AT2G43850, AT2G43860, AT2G43880,
AT2G43890, AT2G43960, AT2G44070, AT2G44120, AT2G44220, AT2G44230, AT2G44370, AT2G44380, AT2G44500, AT2G44600, AT2G44925, AT2G44940, AT2G45180, AT2G45340, AT2G45460, AT2G45590, AT2G45610, AT2G45720, AT2G45730, AT2G45820, AT2G45910, AT2G45920, AT2G46040, AT2G46050, AT2G46140,
AT2G46150, AT2G46170, AT2G46192, AT2G46220, AT2G46250, AT2G46320, AT2G46360, AT2G46375, AT2G46420, AT2G46490, AT2G46535, AT2G46550, AT2G46600, AT2G46630, AT2G46640, AT2G46662, AT2G46690, AT2G46780, AT2G46890, AT2G46900, AT2G46915, AT2G46930, AT2G46940, AT2G46995, AT2G47010,
AT2G47150, AT2G47330, AT2G47340, AT2G47360, AT2G47440, AT2G47485, AT2G47500, AT2G47530, AT2G47550, AT2G47560, AT2G47610, AT2G47670, AT2G47790, AT2G47880, AT2G47960, AT2G48030, AT2G48060, AT2G48080, AT2G48090, AT2G48100, AT3G01015, AT3G01190, AT3G01202, AT3G01230, AT3G01250
